microRNA set: negative regulation of monocyte chemotactic protein-1 production (GO:0071638)
Species: Mus musculus
Database: miEAA, GO Annotations indirect mature

microRNAs (11):
mmu-miR-1195, mmu-miR-223-3p, mmu-miR-298-5p, mmu-miR-301a-3p, mmu-miR-3059-5p, mmu-miR-3089-5p, mmu-miR-338-3p, mmu-miR-483-5p, mmu-miR-546, mmu-miR-709, mmu-miR-9-5p
